Set: Autosomal Dominant Tubulointerstitial Kidney Disease
Species: Homo sapiens
Database: Harmonizome dataset DisGeNET Gene-Disease Associations
Link: https://www.disgenet.org/browser/0/1/0/C4511620
Set type: disease
Association: gene-disease associations curated from genetic association studies
Measurement: genetic association by data aggregation from genome-wide association and other genetic association studies

Genes (13):
- NPHS1 (NPHS1 adhesion molecule, nephrin)
- CRELD2 (CRELD disulfide isomerase 2)
- REN (renin)
- MLYCD (malonyl-CoA decarboxylase)
- INVS (inversin)
- LAMB2 (laminin subunit beta 2)
- HNF1B (HNF1 homeobox B)
- ACSM3 (acyl-CoA synthetase medium chain family member 3)
- NPHS2 (NPHS2 stomatin family member, podocin)
- UMOD (uromodulin)
- MUC1 (mucin 1, cell surface associated)
- GGCT (gamma-glutamylcyclotransferase)
- ACTN4 (actinin alpha 4)
